Organism: Gallus gallus
Source: Gene Ontology annotations
Aspect: biological process
Evidence codes: IBA biological aspect of ancestor; IEA electronic annotation

Genes annotated directly (2):
- ATP13A2 (ATPase 13A2): involved in, IEA
- BCAS3 (BCAS3, microtubule associated cell migration factor): involved in, IBA

Further genes annotated to more specific terms (53):
LOC107055991, ATG12, ATG10, RETREG2, RAB19, TRAF6, TRIM32, PACS2, ATG2A, TP53INP1, ATG4A, ULK2, ULK3, RAB43, AMBRA1, RETREG1, RAB23, ARFIP2, RAB33B, ATG101, STBD1, TCIRG1, RB1CC1, ATG4C, WDR45B,
AP4M1, BNIP3, RAB7A, ATG4B, LRBA, TOM1, ULK1, ATG5, VMP1, WIPI2, ATG9A, ATG3, ELAPOR1, DNAJC16, TMEM173, ATG7, ATG13, ATG14, RUFY4, GABARAPL2, ATG16L2, PIK3C3, BECN1, ATP2A2, MAP1LC3B,
UBQLN1, TMEM41B, TP53INP2

GO term: autophagosome organization
A process that is carried out at the cellular level which results in the assembly, arrangement of constituent parts, or disassembly of an autophagosome.
Identifier: GO:1905037
Synonyms: autophagic vacuole organization
Parent terms: is a vacuole organization; part of macroautophagy
Child terms with annotated genes: autophagosome assembly (52); regulation of autophagosome size (2)
